Organism: Homo sapiens
Source: Enrichr library Epigenomics Roadmap HM ChIP-seq
Set type: genes marked by a histone modification in a cell type, from ChIP-seq
Resource: http://www.roadmapepigenomics.org/

Genes (75):
ZNF280B, OR4A8, OR2M7, ANKRD34C, PSD3, NEUROD1, KRTAP12-2, PCDHB2, FTMT, RPF1, NKX2-6, ZNF107, OR2AT4, OR1F2P, PRDM2, RIMBP2, KCNC2, OR1F1, ZNF354C, OR7E24, OR2L2, OR4D5, TAF7, FAM181A, DOCK2,
OR2L3, OR1A2, TNFSF11, ZSCAN4, GRIK2, KRTAP2-4, OR2M5, OR2M3, ELAVL2, RANBP17, OR4K1, STK38L, KRTAP2-2, LYPD5, ARHGAP39, ZNF91, ZNF729, ZNF780B, THNSL2, RPA2, OR1A1, ZNF99, ABCC12, OR13A1, NMUR2,
OR2L5, ZNF208, TBX20, EVX2, ZNF121, OR2L8, OR10H4, OR10J5, KRTAP12-3, KRTAP7-1, ZNF518A, OR10H3, ZNF780A, KRTAP2-1, ZMYM6, KRTAP2-3, LIN28B, OR2M2, FBXO39, SPAG6, OR10AD1, LAMTOR1, PCDHA10, MIR124-2, OR4A5

Gene list: H3K9me3 Adult Kidney
